Organism: Caenorhabditis elegans
Source: WormEnrichr library GO Molecular Function AutoRIF Predicted zscore
Set type: genes predicted for the term from their co-expression with genes already linked to it

Genes (200):
unc-14 tax-6 Y73F8A.5 snt-4 unc-77 sipa-1 mec-2 rbf-1 kin-29 avr-14 dop-2 snt-1 cpna-5 gpr-158 F54G2.1 F20D6.8 bug-1 pdfr-1 lgc-39 npr-2 exp-2 dlk-1 nrx-1 inx-1 rhgf-1
mec-1 atln-2 feh-1 jph-1 kin-2 unc-36 nca-2 camt-1 pitp-1 cdka-1 unc-7 H01G02.3 ncs-2 cka-2 scd-2 trk-1 pdf-1 unc-18 H10E21.5 shk-1 sphr-1 soc-2 nlp-99 shl-1 unc-25
aex-3 kcc-2 slo-1 frpr-9 tyra-3 tmc-1 mpz-1 lec-3 abts-3 aat-5 ncx-4 ZK265.7 gpcp-1 frm-3 acy-1 ckr-2 unc-10 lim-9 kvs-5 rgs-6 dyc-1 sol-1 glb-24 DH11.5 che-12
W05H12.1 plc-1 F28E10.1 twk-17 bam-2 unc-49 tbc-16 lev-10 nep-21 zyx-1 nlp-14 F32B5.7 hif-1 F10E7.9 sto-2 egl-2 rpy-1 cab-1 unc-43 F54E4.3 C26D10.6 ZC581.9 marc-5 apt-9 cal-4
inpp-1 F21D12.3 gbb-1 gar-1 Y9C2UA.1 lin-2 T28D6.4 pde-4 syd-1 twk-43 egl-8 sad-1 ilcr-1 pghm-1 clh-2 kcnl-1 seb-3 unc-2 qui-1 nhr-1 dop-3 glr-5 klp-4 egl-19 T28D6.5
saeg-1 lge-1 lron-5 tpa-1 nep-11 nrsn-1 nssp-60 frm-8 Y34B4A.4 dgk-5 amt-3 tom-1 unc-41 T12A7.2 cest-19 slo-2 T06F4.1 dop-5 lev-1 znf-474 clip-1 glc-3 cmk-1 unc-1 unc-80
unc-13 H11E01.3 K05F1.6 T13H5.1 ida-1 tpan-1 kin-1 unc-103 pll-1 mec-18 F21C10.3 F57C7.4 gar-2 sem-4 aexr-3 jnk-1 unc-104 ccb-1 dmsr-1 spv-1 glr-1 gbb-2 srsy-2 pde-1 mfsd-6
nssp-70 unc-58 dmsr-8 pef-1 rab-3 cutl-15 madd-4 ceh-18 ptl-1 tag-180 arcp-1 tig-2 exc-7 cdk-14 npr-16 cah-2 lgc-56 unc-79 sbt-1 nep-26 flp-9 snf-11 unc-9 cha-1 K02F2.5

Gene list: protein transmembrane transporter activity (GO:0008320)
